GO term: establishment of synaptic specificity at neuromuscular junction
Species: Homo sapiens
Database: Gene Ontology annotations
Description: The biological process in which a synapse between a motor neuron and a muscle is initially formed.
Identifier: GO:0007529
Parent terms: is a synapse organization; part of neuromuscular junction development
Aspect: biological process
Evidence codes: IBA biological aspect of ancestor; ISS sequence or structural similarity

Genes annotated directly (2):
- F2R (coagulation factor II thrombin receptor): involved in, ISS
- GPHN (gephyrin): involved in, IBA
